Organism: Homo sapiens
Source: Rat Genome Database Pathway Ontology annotations
Evidence codes: IMP mutant phenotype; ISO sequence orthology; ISS sequence or structural similarity; TAS traceable author statement

Genes annotated directly (50):
- PTK2 (protein tyrosine kinase 2): TAS PMID:15108811
- ITGAM (integrin subunit alpha M): TAS PMID:17543136; ISO PMID:34630381
- NCK2 (NCK adaptor protein 2): TAS PMID:16493410
- SHARPIN (SHANK associated RH domain interactor): TAS PMID:23860236; ISO PMID:23719537
- ITGAE (integrin subunit alpha E): TAS PMID:17543136
- ITGA2 (integrin subunit alpha 2): TAS PMID:17543136
- FLNC (filamin C): ISO PMID:23719537
- ITGA8 (integrin subunit alpha 8): TAS PMID:17543136; ISO PMID:9054500
- FLNB (filamin B): ISO PMID:23719537
- ITGA4 (integrin subunit alpha 4): TAS PMID:17543136
- ITGB5 (integrin subunit beta 5): IMP PMID:8799848; TAS PMID:17543136
- FERMT1 (FERM domain containing kindlin 1): TAS PMID:23860236
- FERMT3 (FERM domain containing kindlin 3): TAS PMID:23860236
- FBLIM1 (filamin binding LIM protein 1): TAS PMID:23860236
- ITGB2 (integrin subunit beta 2): TAS PMID:12297042; TAS PMID:17543136
- ITGB8 (integrin subunit beta 8): TAS PMID:12297042; TAS PMID:17543136
- TLN1 (talin 1): TAS PMID:18363565; TAS PMID:23860236
- ITGB4 (integrin subunit beta 4): TAS PMID:17543136; ISS PMID:8026337
- ITGB1 (integrin subunit beta 1): TAS PMID:17543136; ISO PMID:12639933; ISS PMID:9633916
- PARVB (parvin beta): TAS PMID:16493410
- ITGA9 (integrin subunit alpha 9): TAS PMID:12297042; TAS PMID:17543136
- ITGAD (integrin subunit alpha D): TAS PMID:12297042; TAS PMID:17543136
- FABP3 (fatty acid binding protein 3): TAS PMID:23719537
- TLN2 (talin 2): TAS PMID:23860236
- PARVG (parvin gamma): TAS PMID:16493410
- ITGA11 (integrin subunit alpha 11): TAS PMID:12297042; TAS PMID:17543136
- ITGA10 (integrin subunit alpha 10): TAS PMID:12297042; TAS PMID:17543136
- ITGA7 (integrin subunit alpha 7): TAS PMID:17543136; ISO PMID:1315319
- ITGB6 (integrin subunit beta 6): TAS PMID:17543136
- APBB1IP (amyloid beta precursor protein binding family B member 1 interacting protein): TAS PMID:18363565
- ITGA2B (integrin subunit alpha 2b): TAS PMID:17543136
- ITGA3 (integrin subunit alpha 3): TAS PMID:12297042; TAS PMID:17543136
- ITGB1BP1 (integrin subunit beta 1 binding protein 1): TAS PMID:23860236; ISO PMID:23719537
- ITGA1 (integrin subunit alpha 1): TAS PMID:17543136; ISS PMID:2380249
- LIMS1 (LIM zinc finger domain containing 1): TAS PMID:16493410
- ITGAV (integrin subunit alpha V): TAS PMID:12297042; TAS PMID:17543136; ISO PMID:12639933
- ITGAL (integrin subunit alpha L): TAS PMID:17543136
- ITGAX (integrin subunit alpha X): TAS PMID:17543136
- ITGB7 (integrin subunit beta 7): TAS PMID:17543136
- ITGA5 (integrin subunit alpha 5): TAS PMID:17543136
- PARVA (parvin alpha): TAS PMID:16493410
- FLNA (filamin A): ISO PMID:23719537
- FERMT2 (FERM domain containing kindlin 2): TAS PMID:23860236
- PXN (paxillin): TAS PMID:16493410
- KRIT1 (KRIT1 ankyrin repeat containing): TAS PMID:23719537; TAS PMID:23860236
- ILK (integrin linked kinase): IMP PMID:16493410; IMP PMID:8538749; ISO PMID:12629168
- LIMS2 (LIM zinc finger domain containing 2): TAS PMID:16493410
- ITGB3 (integrin subunit beta 3): IMP PMID:7528107; TAS PMID:17543136; ISO PMID:12639933
- ITGA6 (integrin subunit alpha 6): TAS PMID:12297042; TAS PMID:17543136
- ILKAP (ILK associated serine/threonine phosphatase): TAS PMID:16493410

Pathway: integrin mediated signaling pathway
Integrins signal bi-directionally across the plasma membrane and provide an example of mechanotransduction. Inside-out signaling modulates their interaction with ligands to regulate cell adhesion and ECM organization. Ligand binding initiates and shapes many signaling events and links to the cytoskeleton. Via protein clustering and ECM organization integrins synergize with and/or modulate various growth factor pathways. Integrin signaling regulates multiple processes including gene expression, cell proliferation, differentiation and survival.
Identifier: PW:0000286
Parent terms: is a cell adhesion signaling pathway; is a mechanotransduction pathway
Child terms with annotated genes: altered integrin mediated signaling pathway (7)
